Gene list: cystic teratoma
Species: Homo sapiens
Database: Harmonizome dataset DISEASES Text-mining Gene-Disease Association Evidence Scores
Set type: disease
Association: gene-disease associations from automated text-mining of biomedical literature
Measurement: association by text-mining

Genes (64):
- KRT20 (keratin 20)
- KRT7 (keratin 7)
- CDX2 (caudal type homeobox 2)
- AFP (alpha fetoprotein)
- CYS1 (cystin 1)
- TG (thyroglobulin)
- SYP (synaptophysin)
- ENO2 (enolase 2)
- GPX7 (glutathione peroxidase 7)
- NODAL (nodal growth differentiation factor)
- SLAMF6 (SLAM family member 6)
- CALB2 (calbindin 2)
- NOTCH1 (notch receptor 1)
- CHGA (chromogranin A)
- NECTIN2 (nectin cell adhesion molecule 2)
- NKX2-1 (NK2 homeobox 1)
- MUC2 (mucin 2, oligomeric mucus/gel-forming)
- PYY (peptide YY)
- MUC6 (mucin 6, oligomeric mucus/gel-forming (gene/pseudogene))
- TMEM51 (transmembrane protein 51)
- GFAP (glial fibrillary acidic protein)
- UBIAD1 (UbiA prenyltransferase domain containing 1)
- POLK (DNA polymerase kappa)
- KLF4 (KLF transcription factor 4)
- MUC5B (mucin 5B, oligomeric mucus/gel-forming)
- POU5F1B (POU class 5 homeobox 1B)
- TP53 (tumor protein p53)
- CLEC3B (C-type lectin domain family 3 member B)
- OR10A4 (olfactory receptor family 10 subfamily A member 4)
- NANOG (Nanog homeobox)
- MNX1 (motor neuron and pancreas homeobox 1)
- KLK7 (kallikrein related peptidase 7)
- POU5F1 (POU class 5 homeobox 1)
- NAPSA (napsin A aspartic peptidase)
- MLANA (melan-A)
- CD226 (CD226 molecule)
- ENPP2 (ectonucleotide pyrophosphatase/phosphodiesterase 2)
- SMUG1 (single-strand-selective monofunctional uracil-DNA glycosylase 1)
- KRT19 (keratin 19)
- HMGA1 (high mobility group AT-hook 1)
- HRAS (HRas proto-oncogene, GTPase)
- LALBA (lactalbumin alpha)
- CLEC2A (C-type lectin domain family 2 member A)
- NRAS (NRAS proto-oncogene, GTPase)
- PITX2 (paired like homeodomain 2)
- KRAS (KRas proto-oncogene, GTPase)
- SKP1 (S-phase kinase associated protein 1)
- NCAM1 (neural cell adhesion molecule 1)
- AVPR2 (arginine vasopressin receptor 2)
- PTHLH (parathyroid hormone like hormone)
- LARS1 (leucyl-tRNA synthetase 1)
- CALD1 (caldesmon 1)
- CDKN2A (cyclin dependent kinase inhibitor 2A)
- GSTM2 (glutathione S-transferase mu 2)
- IL6R (interleukin 6 receptor)
- EGFR (epidermal growth factor receptor)
- ELP1 (elongator acetyltransferase complex subunit 1)
- CD276 (CD276 molecule)
- FTL (ferritin light chain)
- FTH1 (ferritin heavy chain 1)
- GAST (gastrin)
- PRL (prolactin)
- POMC (proopiomelanocortin)
- CALCA (calcitonin related polypeptide alpha)
